Gene set: ZAP-70 deficiency
Species: Homo sapiens
Database: Enrichr library Rare Diseases GeneRIF Gene Lists
Set type: genes associated with a disease
Resource: https://www.ncbi.nlm.nih.gov/gene/about-generif

Genes (26):
LCP2, CBL, MCL1, DCK, NFKB1, CD247, ZAP70, HFE, FUT1, PRKCH, CD244, PTPRC, ITGB2, TMEM102, LAT, LGALS1, FCER1G, ADA, BAX, WAS, LCK, VAV1, HLA-G, CXCL12, CCNE1,
SYK
